snRNA pseudouridylation guide activity
Saccharomyces cerevisiae S288C, Gene Ontology annotations

Activity that provides specificity to a pseudouridine synthetase by using base complementarity to guide site-specific pseudouridylations to a small nuclear RNA molecule.

Identifier: GO:0030565
Parent terms: is a RNA pseudouridylation guide activity; is a snRNA modification guide activity
Aspect: molecular function
Evidence codes: IDA direct assay

Genes annotated directly (1):
- SNR81 (ncRNA): enables, IDA PMID:15962000
